Organism: Homo sapiens
Source: miEAA, miRBase Seed family mature

microRNAs (1):
- hsa-miR-449b-3p

microRNA set: AGCCACA
